Gene set: TG(24:1(15Z)/18:2(9Z,12Z)/20:5(5Z,8Z,11Z,14Z,17Z))
Species: Homo sapiens
Database: Harmonizome dataset HMDB Metabolites of Enzymes
Link: http://www.hmdb.ca/metabolites/HMDB52169
Set type: metabolite
Association: protein-metabolite associations by manual literature curation
Measurement: association by literature curation

Genes (34):
- APOA1 (apolipoprotein A1)
- APOA4 (apolipoprotein A4)
- APOA5 (apolipoprotein A5)
- APOB (apolipoprotein B)
- APOC3 (apolipoprotein C3)
- APOE (apolipoprotein E)
- CD36 (CD36 molecule (CD36 blood group))
- CEL (carboxyl ester lipase)
- CES1 (carboxylesterase 1)
- CETP (cholesteryl ester transfer protein)
- CPT1A (carnitine palmitoyltransferase 1A)
- CPT1B (carnitine palmitoyltransferase 1B)
- CPT2 (carnitine palmitoyltransferase 2)
- DGAT1 (diacylglycerol O-acyltransferase 1)
- DGAT2 (diacylglycerol O-acyltransferase 2)
- LIPA (lipase A, lysosomal acid type)
- LIPC (lipase C, hepatic type)
- LIPE (lipase E, hormone sensitive type)
- LIPF (lipase F, gastric type)
- LIPG (lipase G, endothelial type)
- LPL (lipoprotein lipase)
- MGLL (monoglyceride lipase)
- MOGAT1 (monoacylglycerol O-acyltransferase 1)
- MOGAT2 (monoacylglycerol O-acyltransferase 2)
- MOGAT3 (monoacylglycerol O-acyltransferase 3)
- MTTP (microsomal triglyceride transfer protein)
- P4HB (prolyl 4-hydroxylase subunit beta)
- PLB1 (phospholipase B1)
- PNLIP (pancreatic lipase)
- PNLIPRP1 (pancreatic lipase related protein 1)
- PNLIPRP2 (pancreatic lipase related protein 2 (gene/pseudogene))
- PNPLA3 (patatin like domain 3, 1-acylglycerol-3-phosphate O-acyltransferase)
- PNPLA4 (patatin like domain 4, phospholipase and triacylglycerol lipase)
- SLC27A1 (solute carrier family 27 member 1)
